Organism: Homo sapiens
Source: miEAA, NPInter mature

microRNAs (4):
- hsa-miR-300
- hsa-miR-370-3p
- hsa-miR-381-3p
- hsa-miR-6893-3p

microRNA set: NONHSAG046808
